Set: protein targeting to membrane (GO:0006612)
Species: Drosophila melanogaster
Database: FlyEnrichr library GO Biological Process 2018
Set type: genes annotated to a Gene Ontology biological process

Genes (28):
- CG5447 (uncharacterized protein)
- CG5196 (uncharacterized protein)
- CG17196 (uncharacterized protein)
- CG1598 (uncharacterized protein)
- CG4956 (uncharacterized protein)
- CG17075 (uncharacterized protein)
- CG17195 (uncharacterized protein)
- Patsas (patsas)
- CG17197 (uncharacterized protein)
- CG4676 (uncharacterized protein)
- Atg4a (Autophagy-related 4a)
- CG17287 (uncharacterized protein)
- GABPI (beta4GalNAcTB pilot)
- CG18810 (uncharacterized protein)
- boca (boca)
- Sgt (small glutamine-rich tetratricopeptide containing protein)
- CG1407 (uncharacterized protein)
- Sec61alpha (Sec61 alpha subunit)
- cora (coracle)
- Dnz1 (DNZDHHC/NEW1 zinc finger protein 11)
- CG4483 (uncharacterized protein)
- Sec8 (Secretory 8)
- CG10344 (uncharacterized protein)
- CG17198 (uncharacterized protein)
- Sec63 (Secretory 63)
- CG13029 (uncharacterized protein)
- CG8314 (uncharacterized protein)
- app (approximated)
